Curated Gene Ontology annotations of one organism
Evidence codes: ISS sequence or structural similarity

mitochondrial inner membrane (cellular component, GO:0005743)
- MT-CYB (Cytochrome b): located in, ISS

Organism: Spermophilus erythrogenys
